Pathway: Expression and Processing of Neurotrophins
Species: Rattus norvegicus
Database: Reactome, Enrichment Map gene sets
Identifier: 10184835
Note: members projected from human orthologs

Genes (4):
- Furin (furin (paired basic amino acid cleaving enzyme))
- Ngf (nerve growth factor)
- Pcsk5 (proprotein convertase subtilisin/kexin type 5)
- Pcsk6 (proprotein convertase subtilisin/kexin type 6)
